PMC2907396__F3
Homo sapiens, Harmonizome dataset PFOCR Pathway Figure Associations 2024

Genome-Wide Expression Profiling Deciphers Host Responses Altered during Dengue Shock Syndrome and Reveals the Role of Innate Immunity in Severe Dengue (Pathway Figure Optical Character Recognition, )

Study: PMC2907396
Link: https://pfocr.wikipathways.org/figures/PMC2907396__F3.html
Set type: pathway
Association: protein-pathway associations extracted from figures in published literature
Measurement: association by literature curation

Genes (11):
- CALM2 (calmodulin 2)
- CBL (Cbl proto-oncogene)
- ELK1 (ETS transcription factor ELK1)
- FYN (FYN proto-oncogene, Src family tyrosine kinase)
- GRB2 (growth factor receptor bound protein 2)
- GRP (gastrin releasing peptide)
- JUN (Jun proto-oncogene, AP-1 transcription factor subunit)
- LAT (linker for activation of T cells)
- NFATC2 (nuclear factor of activated T cells 2)
- NFATC3 (nuclear factor of activated T cells 3)
- RELA (RELA proto-oncogene, NF-kB subunit)
